Gene list: Secondary malignant neoplasm of skin
Species: Homo sapiens
Database: Enrichr library DisGeNET
Set type: genes associated with a disease
Resource: https://www.disgenet.org

Genes (12):
HLA-G, KIT, NRAS, TGFB3, TGFBR2, TYR, TGFB1, TGFB2, CSPG4, BRAF, TYRP1, CLDN2
